Ultrafiltration Failure
Homo sapiens, Harmonizome dataset DisGeNET Gene-Disease Associations

Link: https://www.disgenet.org/browser/0/1/0/C2721670
Set type: disease
Association: gene-disease associations curated from genetic association studies
Measurement: genetic association by data aggregation from genome-wide association and other genetic association studies

Genes (11):
- ALB (albumin)
- AQP1 (aquaporin 1 (Colton blood group))
- CCL18 (C-C motif chemokine ligand 18)
- CCN2 (cellular communication network factor 2)
- COL18A1 (collagen type XVIII alpha 1 chain)
- FGF2 (fibroblast growth factor 2)
- IL6 (interleukin 6)
- MINDY4 (MINDY lysine 48 deubiquitinase 4)
- PRKCA (protein kinase C alpha)
- TGFB1 (transforming growth factor beta 1)
- VEGFA (vascular endothelial growth factor A)
